Organism: Sus scrofa
Source: Gene Ontology annotations
Aspect: biological process
Evidence codes: IBA biological aspect of ancestor; IEA electronic annotation; ISS sequence or structural similarity

Genes annotated directly (6):
- GNAO1 (G protein subunit alpha o1): involved in, IBA
- HTR1A (5-hydroxytryptamine receptor 1A): involved in, IEA
- HTR1B (5-hydroxytryptamine receptor 1B): involved in, IBA; IEA; ISS
- HTR1D (5-hydroxytryptamine receptor 1D): involved in, IBA
- HTR1E (5-hydroxytryptamine receptor 1E): involved in, IBA; IEA
- HTR1F (5-hydroxytryptamine receptor 1F): involved in, IBA; IEA

GO term: adenylate cyclase-inhibiting serotonin receptor signaling pathway
An adenylate cyclase-inhibiting G protein-coupled receptor signaling pathway initiated by serotonin binding to its receptor, and ending with the regulation of a downstream cellular process.
Identifier: GO:0007198
Synonyms: serotonin receptor, adenylate cyclase inhibiting pathway
Parent terms: is a adenylate cyclase-inhibiting G protein-coupled receptor signaling pathway; is a G protein-coupled serotonin receptor signaling pathway
